cellular_component (part 4 of 4)
Homo sapiens, Harmonizome dataset LOCATE Predicted Protein Localization Annotations

The part of a cell or its extracellular environment in which a gene product is located. A gene product may be located in one or more parts of a cell and its location may be as specific as a particular macromolecular complex, that is, a stable, persistent association of macromolecules that function together. (Gene Ontology, GO_0005575)

Link: http://locate.imb.uq.edu.au/searchpages/HumanGO:0005575.shtml
Set type: cellular component
Association: protein-cellular component associations by sequence similarity to localization sequences
Measurement: association by computational motif search

Genes, continued:
EIF1AD, ATG10, CERS1, EPHB6, NOP53, LOC643373, ESRRG, C7, LRRN2, LGALS9C, GLMN, AKT2, C19orf44, DGCR8, APEX1, DCAF4, HNRNPKP4, EFNA1, IGSF5, COL7A1, FAM163A, ARPC5, DCAF4L2, CHRNG, ICA1,
LARGE2, LINC01138, KIF3A, IPO11, KLF11, CLDN12, GPHB5, COPS4, HIF1A, LACRT, LINC-PINT, YJU2, ARHGEF39, COMMD1, DEFA1, CCNDBP1, KRT71, GTF2E1, GTF2A2, ETS1, DLL3, ADGRG1, BARD1, HCN3, LENG8,
ADCK1, CYP20A1, ITGA1, GLDC, ADAMTS7, C11orf96, FAM13A, GPRIN1, C1orf141, CXCL11, GTF3C1, DENND1A, GLTP, DTD2, IPO9, CAB39L, ALDOA, CEACAM4, GPR31, DIP2C, JAKMIP1, EIF1, BEX4, FCRL4, MGAT4D,
MCCD1, TOP6BL, MAG, KRT3, GUCY2C, KRTAP10-1, CFAP410, NAA16, ALKBH5, CSH1, H2AC19, PRMT2IP, MALT1, IFT52, HNF4A, CHPT1, GZMM, HLA-DQB2, ABHD11, RETREG1, C6orf58, DPCD, HMGCS2, DIO2, BAIAP2L2,
DNAAF3, CDHR5, LOC643327, ADAM19, H2BC15, MID2, HDAC9, MBLAC2, AP3M1, MPRIP, BHLHE40, IFNA7, LIMA1, GALNT16, BEGAIN, KRT12, GTF2B, ANKRD1, EBF4, ITGB8, MUC19, KRT9, MTHFD2L, LRRC14B, KIAA1143,
LINC02873, FEM1A, IRAK1BP1, HEPACAM, LRRC8B, MRPL49, EYA2, EPB41L4B, LINC01376, MRPS28, LPAR4, ANKHD1-EIF4EBP3, HPSE2, ERAP2, FBXO48, MYL7, CLEC12B, LSR, EPHA8, IL15RA, LINC02901, FRMD4B, APBB1IP, CPB1, ADGRE2,
MINPP1, MAGEH1, CEACAM21, INTS12, CFAP68, MSH4, MOB1B, GUCA2A, AKT1S1, FAM168A, HDDC3, LOC100996763, C10orf67, GYS2, CKMT1A, CASP10, MSC, HASPIN, ISG15, AGAP11, LOC643496, CCNB1, GSK3A, A3GALT2, FLJ32790,
GIPR, GPA33, KIF1A, ADAMTS14, CMTM8, LRPPRC, FBXO28, ANGEL2, CCNL2, LOC441488, KLF1, GTSE1, HRES1, ATP6V0D2, CACFD1, CDC40, CHRNA4, C17orf78, KCNK18, CRACD, AMTN, MIR663AHG, CFAP263, ADTRP, CCR10,
IRF1, ADH5P2, LOC646484, KIF21A, ANXA3, COQ3, ERICH6B, FAM89A, GABRA4, GPR137C, SLC60A1, DNAJB2, WASHC5, CLEC16A, GABPB2, DDX11, DIPK2B, DUX4L7, DGKH, DTNB, BCL2L15, STPG3, FBL, GPR152, ISLR,
AFMID, HAUS7, CDC123, GPATCH4, CYP2C8, IFT57, CHST3, FBXO9, MIIP, LOC283914, CDR2L, ANTXR2, MORC1, FCGR3A, JUN, BCL7A, ADAM30, JPT2, AP4M1, BRD10, ACADM, KRTAP10-6, ATP11B, ASTN1, LINC02914,
EHF, KANK4, APOO, IRGC, H2AB2, LOC645553, IGSF22, ANP32CP, DVL3, ARL5C, IRAK4, GAS2L3, COL4A2, KRCC1, ARHGEF17, GABRR2, ALG1L2, CERT1, MAPK1IP1L, LINC00615, BICC1, GANAB, CBX2, ALG10, KCNK6,
FBRS, ATCAY, CCT4, LIAS, GALE, LOC646743, MYH14, C4orf33, EFCAB8, CFHR5, ISG20, MAN2A1, DNAJC5G, ANKRD42, GPRASP2, LOC648999, IPO7, ABRACL, CYP2U1, CACNA1C, MT-ND4L, GOLGA2, DHRS7C, ARGLU1, LOC647264,
CLEC4G, CLASP2, HAND1, FAM223A, GPNMB, DCAF5, MRPS18B, MPI, C8orf74, ALDOC, ITGB4, AGFG1, CCDC180, KLHL28, ABLIM3, INF2, DRD2, MSL3, LOC391742, LONP2, FTHL18P, HINT1, CELA3A, APOBEC3G, DDX49,
FOXJ2, CNTNAP3B, IL4, MYO18A, IKBKB, CDR1, GUCA1A, ABLIM2, DNPH1, SLF1, CCDC127, FHOD3, MFSD2A, EXOSC1, ACBD5, CCDC80, CDC26, KIR2DL1, MAP4K3, KRT6C, HAP1, MAP3K7CL, ITPRIP, CALCOCO1, FBXO11,
ENDOU, MS4A2, MASTL, CDK4, COA4, CMTM2, HMGN1P36, DPY19L3, DHDDS, KCNK13, LINC00326, GBP2, CDYL2, ANO4, IFIT1, ATF4P3, ADGRE1, HSPB7, LOC646804, FBXW9, CTSV, KAZALD1, MCM8, HBP1, MINAR2,
ACTMAP, CLOCK, FKBP1C, LONRF3, DEFA6, GSTA12P, LPCAT3, KRT85, GLT8D1, ATAD2B, BZW1P2, EFEMP1, POU2AF2, CES3, BRSK2, GNAZ, CFAP100, IFNL1, APOBEC3C, ARHGEF18, FLJ31945, MRTFB, MAGEA8, HMMR, MVB12B,
AP2A2, CCNT1, ARL8B, CRB3, C18orf15, ARL4A, ABHD4, MT1HL1, ALDH1A1, GJB1, HYLS1, MEOX1, AGO2, LOC441241, MED8, LTBP2, IL10RB, ITLN1, GNG3, ANKLE2, FCGR1BP, IFT172, LINC01242, GAGE1, FFAR4,
CCDC190, ERC2-IT1, CEBPG, HSP90B1, KRTAP5-11, GH1, MMD, FKBP4, HBQ1, ANXA2, CPSF6, MPP2, NCBP3, EGR3, KRT27, EGFLAM, FAM81B, MAGEB3, KLHL17, MDN1, TMEM268, KDELR3, KIAA2013, GPR101, FAM90A13,
COQ8A, COL24A1, CSF2RA, ATG9B, CCDC171, C16orf78, DNAJA2, EWSR1, LINC00632, ASL, HTR7, FBXO46, LPIN2, GUK1, METTL22, HTR1E, BRWD3, ENTHD1, KIF2A, AP4S1, LRCH2, IGF2BP3, ALDH18A1, KLHDC8B, ENTPD2,
COPZ2, IMPG1, MED29, KLK1, HYDIN, GMIP, GTF2H2B, ARSI, L3MBTL4, AFTPH, CADM1, HIPK4, LAPTM4B, LOC402279, MMEL1, MAP1LC3BP1, HBEGF, KCNG3, ARFIP2, HNF1A-AS1, C8orf48, MRPL23, GPR88, LRRC28, LSM2,
MYO1G, LOC648570, CD14, ADORA2B, GRIK2, ART3, GLO1, LOC102724631, ISCA1P1, FBXO10, HNRNPR, BTLA, KRT23, CTSW, HSFY2, HEMGN, BTNL8, FKBP6, AADAT, KRTAP15-1, LOC653303, LCE1C, KLRK1, KANK1, PPP3CA-DT,
CHD1L, LOC400682, ANP32E, ACSM4, CMTM5, DOK5, B3GALNT2, EIF3I, COQ4, MOSPD2, DNAAF9, APOC4, KCNK7, CYP4A22, FKBP10, KLRC1, AATF, KRTAP10-3, CD1B, EFCAB13, LOC646629, CDC42EP5, FAM217A, CIRBP-AS1, APOA2,
AKR1C4, MKNK1, DNAJC10, AMOTL1, GTF2A1, KLHL31, LINC01239, FBXW4, CX3CR1, HCG18, IQCB1, ADAMTS2, DCAF6, FXYD6P3, ATOSB, IL12RB1, FGFR3, DAZAP2, ANKRD18B, HMBS, GSDME, COL22A1, DNAJC8, DHTKD1, MAP3K11,
JARID2, COPA, GPBP1L1, ANGPTL8, LINC00898, ANKRD45, BBS1, LOC102725035, GYS1, HTR1A, ELOF1, ING5, C10orf88, CNTN6, CTSE, ATP5MF, LINC02868, IGBP1, MGMT, LOC645100, LOC401002, GSAP, ADORA2A, CDKN2C, CLPB,
LOC400655, GPR17, LRRCC1, MSH6, MORF4L1, HUWE1, LOC442132, ATP10D, CLRN2, DEPTOR, HNRNPA3P3, LOC646853, INSIG2, LHFPL6, CYP26C1, DHPS, DDX41, KRTAP19-7, HMGN5, POLR1G, KLHL30, CASTOR3P, GLMP, CCNI, DSC1,
MUC5B, HOXD1, GET4, MAP1S, FBLN2, DEFB136, HLA-DRB3, GTPBP10, AACS, FABP9, CSF1R, DHX40, BIRC7, MAP1A, KMT2C, COL6A3, LIG4, BIN3, GJA8, FCHSD1, FLJ20518, AIFM3, CDK3, COL28A1, CRX,
BANK1, LOC440864, HIP1, LOC283683, KRT32, CRLS1, ACER2, GFM2, ARPP21, GIT1, AKR1B10, CINP, CTTNBP2, CDC42SE1, ITPR1, FAM131B, AIRIM, CBX8, COA7, GPRASP3, ASTL, CCT6B, LOC400768, MCFD2, ALPK1,
CCDC121, HSFX2, ESYT1, GNAT2, CLEC1A, AVL9, FAM90A3, CAPRIN2, KSR1, FOXD4L3, ARMH3, LRP2, LEFTY1, IL17RC, DEFB1, ACTR3B, DENR, HERPUD2, EDRF1, GADD45A, BNIPL, MTUS2, DLG5, ATP1A2, FXYD7,
KIF13A, ABHD14A, ILKAP, EGFL6, GNB1, PKD1L1-AS1, DOT1L, LRRC42, KRT4, GRIK5, GC, ENTPD3, AQP8, CMKLR1, HSD17B13, LOC653712, C1orf162, FIGLA, KCNA10, DLL4, MTFR2, GPR37L1, CDCA7, CLCN5, LOC646862,
EIF5AL1, HERPUD1, FIBCD1, CHSY1, JOSD1, MEIS3, DDX27, HMCES, LOC441081, FLJ38894, CD84, KAT2B, FOXD4L5, HSD17B8, PLAAT2, LIMS2, CCDC17, C8G, ARHGAP27P1, GDA, CYLD, CXCR6, CCDC47, FBXO47, MRPS7,
LOC648044, KIF1B, MRPS5, LAMTOR2, FUT5, GFRA4, HRCT1, ASB11, AGA, DZIP3, GFAP, DNAJB8, CASP7, MYT1L, IMPDH2, CAMK2A, CAMK4, HNRNPK, CDC25A, MPZL2, FAR1, IQCF6, KCNMB3, KCNJ3, COX6A1,
CCDC92, LOC402036, HGS, CHMP2A, C1orf94, ABCA10, IFNK, HTRA1, APCDD1, AHSA1, DNAJB13, LRCH1, BTNL9, MRPL47, GMPS, CCDC14, CLEC2D, RIMOC1, LINC00971, KRABD4, DIO1, MOV10, AK3, FHL2, MRPL27,
KHSRP, HOXC8, HEMK1, MINDY2, ARHGEF40, TNFRSF10A-DT, NSG2, LOC440434, KLHL30-AS1, C1orf198, AMZ2, AACSP1, CLEC7A, HERC2P9, ADGRG2, LRRC39, LOC646736, CA14, ECSIT, MS4A8, ERICH1, DDOST, ARHGEF4, CHP2, C10orf143,
LOC644656, CCDC102B, KIFC3, C1QTNF8, FAM90A23, LOC441204, CFC1, MGST2, EMB, LOC642648, LOC199882, CYBA, CDX2, GK, FGF7, DENND2D, HSBP1, AKAP5, BCLAF1, CCDC13, AUP1, CCDC112, ZFTRAF1, CENPK, KIR3DL2,
CEP112, LTBP4, MAP3K7, EMCN, ABHD3, MTMR10, ILF3, CRIM1, GARIN6, CACNA1B, HCG4B, LCE4A, ECHDC1, KCNG2, FGR, VXN, FCHO2, CD59, MT2A, BABAM2, MRPL46, FBF1, HHAT, ECHDC2, IL6,
COL21A1, GHSR, HKDC1, EPB41L5, ATP6V1F, BCAR1, DEF6, ETFB, CCER2, CDK12, C20orf144, MGA, DIAPH2-AS1, METAP1D, SPEM2, LAMB2, LOC401357, DTX2P1-UPK3BP1-PMS2P11, KCNS1, CFH, CHST15, APLF, ATP1A1, CD79A, ELF3,
DCAF11, BRK1, DGKD, MBD3L4, ALDH16A1, ABHD8, JMJD7-PLA2G4B, CCDC158, NACA2, MINDY4, ALDH3A1, KCNB1, ABTB2, GSTA1, FDCSP, MAT2B, LIMCH1, ERGIC1, LCE2C, LRP5L, DEFB110, HOXA13, KCTD7, GPR180, GALR3,
B2M, ATP10A, LOC646050, MKRN4P, GDF9, ERLIN1, KDM2A, KDSR, GHRL, ABTB1, LOC643634, HOXB9, ASPH, FKBP11, KRT36, CPQ, LDAH, CCL13, CEP83, MTOR, BICD1, FBLN5, C3orf62, LDB2, CDC14C,
GPR135, KCNQ5, DEFB4A, APLP1, KLF17, LILRB5, GDE1, KCTD4, C1orf146, EMC9, BCHE, LONRF1, HCK, COX14, PRORP, GNL3, ARMC12, ATP13A3, LSM1, LOC442465, COL4A6, LOC441268, CCNE1, LINC01620, CRISPLD2,
HNRNPA1P12, MYB, BZW1, LSP1, LOC653602, GGCX, KIAA0408, FAM90A4P, HAO1, KRTAP19-4, FITM2, CLEC18A, IFT74, DEFB134, MUCL3, MECR, ACAD8, ACTRT1, FITM1, RETREG2, CCDC122, MARK1, HYOU1, CAPN5, MRPL41,
IFI30, CHST8, KIF26A, C9orf163, COL9A2, FBXO43, CRYGC, CHORDC1, C1GALT1, BDH2, ABHD14B, IFI27L1, GATA6, MSH2, CRYBA2, C1orf21, ACKR4, LOC646674, ATP6AP1, LOC391405, DEDD2, KIFC1, JAM2, MYH1, LOC644727,
MTRR, CSTA, AFF3, LOC401703, ZNF407-AS1, ELOVL4, LRR1, GABRG1, DPF3, CSRNP3, LRIT1, APOL2, KRT18, HINT2, IFT81, ATF7IP2, METTL21C, CCDC71, ARHGAP42, CA4, FNIP1, IRX6, MAGEA11, EPM2AIP1, AKAP11,
FSCN1, MDS2, AAGAB, LINC00879, ACOXL, HMGN1P21, ERRFI1, CHRND, B3GALT5-AS1, FAT3, MARCKS, ATRN, CELP, ADRB3, CA6, CYC1, B4GALNT1, HMGN2P25, CASD1, DLEU7, ANG, GTSCR1, ARF1P1, CXCR2, BASP1P1,
ERI1, KIAA0930, GOT2, ACTRT3, CAND2, GDF10, ATP8B3, LRRC55, CSNK1G1, CPSF1, FOXD2, CHMP1B, IL11RA, DOCK6, KIF22, DEFB123, CDCA2, CIAO2B, BCORP1, CHEK2P2, EHD1, MEIOC, KCNIP3, DUSP10, CAV1,
KLHL23, INHBE, CCNQ, FIS1, GBP1, C9orf152, CYP3A43, HDX, C1orf122, EMX2, GALNT14, EEF1A2, KLK15, IDE, GJB4, MGC15885, CLSTN1, KMT2D, JKAMP, MANSC1, FANCL, APC2, BRI3, FAM124A, CWF19L1,
CARD18, GIMAP2, ATF1, ISL1, LIPE, AKAP8L, CPN1, ARAFP2, GPR15LG, KRTAP5-2, COL9A1, POLR2MP1, GUSBP4, LSMEM1, CLEC11A, FBN3, FAM194C, CA5B, HAUS1, HMGN3, FLJ45721, GSN, ANKS6, FAM181B, LINC01446,
ME2, CD300A, BBOF1, HLA-DRA, LEUTX, HS6ST3, LOC646014, IL7R, CSRP1, CEP55, KCNMA1, BARX2, GUCA1C, ARL6IP1, F11, MYPN, AMPD2, LOC653698, LAMC3, GTPBP8, HERC2, KLF3, CT45A5, CACNA1E, HOXB4,
KNCN, FBLN1, CYP4F12, CCDC74A, MAP3K19, GLI1, EBPL, ATP1A4, FGGY, BAHD1, CIMIP7, CTR9, CFD, ADD2, CST9, ATP2B1-AS1, IDI1, CCDC88A, CHTOP, CHD7, BRPF1, GPATCH3, GPN3, MUC2, FILIP1L,
ELOVL6, MUS81, ANOS1, GASK1B, C16orf86, APH1B, MED6, CAPSL, CHM, FBXL2, GPR149, ACP3, GPR85, AK1, MAP2K4, NAB1, CKAP4, BNC2, HSPB6, FOXI2, ALDH1L1, GALNT18, EARS2, CRYGA, CDPF1,
CD82, CHRDL2, CPA3, CFAP92, LUM, GLIS3, ACOD1, FAM89B, FTCDNL1, C9orf72, ESRRA, GABBR2, JADE2, CEP164, E2F5, ALG9, FCAMR, CCL15, DMGDH, MRGPRE, CYP3A4, LRIT2, IL31, CRYGS, LINC00208,
LOC643441, GSN-AS1, ACP2, MIR924HG, FABP6, IFIT2, CARMIL1, LOC650024, KCTD21, CIDEB, LLGL2, ACAP3, GIGYF1, KRTCAP3, CLEC12A, LOC644504, CFAP57, FRMPD3, HBE1, HSF4, GFOD2, ACAP1, TMEM250, CD37, ADAM18,
ATP2A1, EDF1, LGALS13, MAP2K6, INSM1, KDM4C, EXOG, HNRNPA1L2, FRG2B, CFDP1, MFN2, GRAMD2A, FAM90A1, PALS1, CHCHD2P8, BCL7B, JMJD1C-AS1, FRS2, DCAF15, COL19A1, DNAL1, DNAH11, LDLRAP1, CYP19A1, C11orf91,
FGF1, LOC646227, ETV1, GPR12, LCE2B, HDDC2, CALHM5, CSF1, ATPAF1, ERI2, COL4A1, ABHD16A, IL12RB2, HOATZ, LRRC17, ADGRA3, CNTN1, LYPLA2, BIN2, CCDC40, ASPSCR1, FAM9A, ANP32A, LINC02871, GUCA1B,
CEND1, MYO16, KRABD3, HSPD1, EIF3LP3, DCTN1, ABCF1, KDM6A, MIR646HG, FKRP, BACC1, CCDC170, DOCK8-AS1, LINC00639, FAM120AOS, C20orf173, KRT13, C6orf163, DNAAF19, TMEM51-AS2, H2BC12, ADD3, MED21, ELP3, CCBE1,
ASIP, ARHGAP24, FAM221B, ARSA, MRPL54, LLPH, GNRH1, KRT75, EML1, MRPL50, MKRN2, NALF1, ABLIM1, AUH, APOBEC3D, HLA-DOA, CLEC4D, IDUA, LTK, KRT8P26, MMP16, ESCO1, MLF2, MN1, LOC393078,
CASP8AP2, PABIR2, LOC643072, MIR205HG, LOC642355, ASTE1, ERCC6, ESYT2, BCRP3, KRTAP19-3, FMO9P, ADCY10, CADPS, LOC387939, GNB1L, KCNE4, ANXA2R, MS4A6E, MC4R, AGXT2, LOC149351, CEP170P1, MTMR6, ENPP5, JPH4,
LHCGR, CIMIP2C, KLHL38, FGFR2, MAOB, KLHL4, LRRC1, ADSS2, LINC00664, E2F8, DMBX1, ATP5PF, CTAG1B, IFT25, MLIP, EBF1, IDH1, MS4A5, GALNT7, C10orf62, AXDND1, ARHGAP15, MLLT6, FCAR, DBF4B,
ISCU, LOC643355, EEFSEC, AKAP10, INHBA, GPR142, MAGEB17, ACKR3, IL20RA, GCC2, LRG1, DCAF12, CDKN3, MCFD2P1, GREB1, LINC00544, ACADVL, BCAS1, CACNG7, LIX1L, FHDC1, CHST2, LOC644277, LOC390877, ARF4,
ASMTL-AS1, LRRC24, ELOVL3, ANXA1, GZMH, DEFB129, CACNA2D4, ICAM2, GORASP1, GBA1, EDN3, HNRNPA1P8, CERS2, CATSPER2, KBTBD2, MDM2, LOC286177, CHSY3, SPATA31G1, DNAJC9, ATF7IP, LYSMD3, C20orf96, LAX1, ADSL,
KRT18P48, HEG1, CAPN11, MTG2, LHPP, GLIPR1, CABLES1, GLUD1, BCORL1, IRF2BPL, MT1P3, N4BP2L1, FAM153B, COL4A5, LZTS2, CSAG1, ALG8, LAMTOR5, ADI1, B3GALNT1, HACL2, F13A1, EMSY, JMJD1C, CANX,
MRGPRX3, CALHM2, DRC12, LAT, CUEDC2, LOC646197, EDAR, MCMBP, DACT1, ARL13A, C4orf17, GDPD2, ODAD3, CILP2, DNAJC3, HSPA8P14, GPR156, AOPEP, LPP, KRT78, LOC645086, CEP43, LINC01192, LOC541473, AGAP6,
FOXC1, MPPED1, GPR139, CLINT1, C16orf89, HNRNPA3, DRAM2, INTS4, MSRA, KDM3B, CYP21A2, GP9, HS3ST2, CTNNBIP1, LTC4S, GPIHBP1, MGAT2, LOC388572, CD302, EGFL8, CREG1, KRT17, DCHS1, DDX56, MTMR7,
DCTN5, MYL12BP3, C19orf33, STPG4, KCNH8, CSNK1G2, FXR2, GMEB2, FAM3B, MDH1, CLIP2, LOC645752, ENTPD7, LINC01559, MEX3D, DCLRE1B, MICALL2, ABCB11, LOC642204, COL5A1-AS1, COL6A5, FAM110D, BTN2A2, CD8A, DYRK3,
DAPL1, AHR, LIMK1, CEACAM22P, IRS4, DCAF12L2, KIR2DL5A, HPR, KCNA4, ERV3-1, ARHGAP28, KCNJ8, HEPH, ITGA2, CACNG8, DEPDC4, MAMSTR, CST7, IVL, CNGA2, DLX3, MEST, ECT2, FER1L5, FAM86FP,
CYTIP, LARS2, GALNT5, AKNA, ACVR1, ADGRG7, BMS1P9, ICOSLG, CCDC116, HPN, KRTAP5-4, FHIP1B, EZR, CRYGN, LRIT3, KIF5C, JAML, MAD2L2, ADH1A, ICE1, MROH6, KLK10, CPZ, ITFG1, MAGEA6,
GOLPH3L, C10orf71, LINC01344, IL17F, DRAP1, BRCA2, GOLGA8M, LY75, KCNC3, KRTAP12-4, KRABD2, MGC39545, BIK, FYB2, GOLPH3, METTL9, LRRC75B, LOC286094, GPR137, EEF1AKMT2, MOG, CEACAM20, EVC2, LINC02860, FAM215B,
FGF5, DBN1, MARK4, CHMP4C, LOC643486, BLTP2, AQP1, CARD11, MS4A4A, COBL, DEPDC1, FLNA, INAVA, LPCAT2, KLK4, IL17RD, CCNJL, EEF1G, CSN3, KRT6A, LACC1, HSD17B11, ATIC, MDGA1, MYL2,
HPRT1, CLDN4, CATSPERD, GPT, MECP2, CD300E, CACNG5, ADAM22, MYC, C12orf76, DMXL2, TEX56P, MPND, BEAN1, ACTB, IGFL4, HRH4, SIRAL1, HORMAD2, EZHIP, FBXL7, CCDC182, COL6A6, DNAAF5, GID4,
CCDC174, HPGDS, CDH9, ARK2N, HMGN2, H3-5, COX7A2L, AMOTL2, IL1R1, ESPL1, MCF2L2, LINC00924, HMGB3P27, ADAMTS18, CAAP1, EBF3, DDA1, IL23A, CREB3L2, LUZP2, DOCK10, HARBI1, CALML4, GMPPA, IRS1,
EXOSC9, GPR108, GARIN2, LLGL1, LOC642574, GSTP1, CALM1, CLDN5, EPHX2, GARIN1A, MYO1B, CDY1, GAS2, KRTAP4-5, CWC27, IFNA5, GOSR1, CRAT, CDCA3, MAU2, CAPS2, CASC16, CUL1, LYAR, DBNDD2,
FBXL19, KIF5A, GAS1, CCS, BTBD16, LOC100506127, CBARP, ATP1B3, CSRNP1, MTURN, EXOSC2, CDK5, BTBD18, ERBB4, LRRIQ4, DPP7, HECTD4, ALPL, MED1, MAST3, DCUN1D4, GGTLC2, C10orf55, CALHM1, LOC649133,
LNX1, CHRM1, NDUFV1-DT, CBLL1, MUC21, FAM222B, DDIAS, GLYATL1P4, DLX4, LAPTM4A, AK9, GLS2, FAM50B, EPB41L4A, LRP1B, ATP8A2, CXCL13, GAGE6, FAM187B, CDCP2, ID2, LRRTM2, ERN2, DNAI1, KRTAP4-2,
KCTD18, DCAKD, LINC00205, FRG1, C4BPA, CAMK2G, ACAT1, AIF1L, CARF, CDC16, EBAG9, EAF2, ALAS1, AGR2, CFL1, MZT1, ARF3, APOH, LOC645645, FRAT1, IVNS1ABP, AKIP1, CTSS, LRRC71, GMNN,
LCN1, LOC644006, IL12A, INPP5B, ACAP2, ABCG5, CCDC30, TASOR2, AMIGO3, CBX7, KIF16B, CTSH, WASHC2C, GON4L, APOC2, CCDC196, KCNK3, LOC400511, MAGEB6B, FAM90A22, KCNA7, ATL1, FLJ36840, DHRS12, ITM2A,
DYRK4, CRTAM, CD200R1L, EPO, DKK4, EIF2AK4, LCE3C, CBX4, HAMP, TLNRD1, DCC, LINC00923, LPCAT4, MIR1-1HG, MCCC1, IL1RN, DMAC2L, FANK1, ADAM11, MINDY1, CFAP77, ASB12, CACNA1S, ANGPTL5, DBF4,
BTBD9, MUC15, LMO4, DHRS9, AP1G1, LOC646778, EMC8, MYO9B, GYPB, ITIH2, APOOP5, LENEP, KRTAP4-3, IGFALS, HNRNPCL2, ITGB2, LOC642929, BAK1, CUL4B, KCNK5, KLHL2, DROSHA, ACOT13, FOXA3, GATAD2A,
CLCN7, MAP2K2, GYPE, CECR2, LOC284023, ASCC2, CCDC149, CMYA5, CYP4F30P, MRPL52, LVRN, LRGUK, MARCHF10, KCND2, CDK8, GAS6-AS1, KCND3, COL6A2, ITPR3, CALR3, LOC648761, GAR1, ERCC4, GDF6, LOC440981,
MPHOSPH10, ARFGAP2, GAL3ST2, MTCH2, MEGF9, HAVCR1, MAS1L, ANO10, CYRIB, LINC00693, FMR1, CLCC1, FAM170A, B4GALNT4, LIMD2, MIS12, COQ6, MYH16, CASK, COG2, GLG1, FHIT, MESP2, LCE1F, CHTF8,
DAZ2, DEFB125, GLB1, GSTO2, HLA-E, CDC37P2, CSAG2, FGF16, MTRF1, MED31, FIBIN, ANKRD29, CELSR1, CYP2F1, LOC643554, DNTTIP1, MAB21L4, CTNNAL1, ADAT3, ARHGEF10L, MS4A13, HPD, CCT8, HOXC6, DDX53,
MED19, MGAT4C, CCR8, CCL16, EN1, EPHA3, HSD17B12, CADM2, CD1A, BTC, ABHD17AP3, HCRT, KCNG1, CPT2, KRT15, C7orf25, GRIP2, GTPBP4, IFI16, GRHPR, ERBIN, HIGD2B, L3MBTL1, MFAP3L, SANBR,
GALK2, FEZ1, CPT1A, MEIG1, IFITM2, FZD6, ANKRD2, MAL2, EZH2, CA5A, JDP2, AKAP1, LOC151174, IL17C, CALU, CD5L, MICA, HAS2, LINC00029, EPS15, FLJ40039, LOC649238, GPALPP1, CPNE7, MAP3K1,
LINC02145, GNG5, FCRLB, HMCN1, CLECL1, ADH1C, HNRNPLL, BTN3A3, ARL14EP, LRRC3, LHFPL1, BRWD1, LRRFIP1, DFFB, CASP5, CXADR, BAG5, FATE1, HBD, ATP5MGL, GPRC5A, HLX, MLLT1, CFTR, MND1,
CENPW, ALPI, CCDC91, HERC1, GNG8, ELP4, ACKR1, GNG2, POGLUT3, GPM6A, LOC644383, CLK3P1, DRG2, HK2, LOXL1, EHBP1, LCOR, MAP1LC3A, BMPR1B, CLIC4P1, ARL16, CCDC9B, MACC1, CEBPA, ADIPOR2,
FOXD4L1, LRRC49, FAM27E5, MYL5, IGSF10, DYTN, CXorf66, GRIFIN, TAMALIN, CCR9, AGBL1, BMP10, HSD17B4, MLH3, LOC645739, GIN1, CPAMD8, HOXC11, MAP2, KIF27, MAMDC4, MYL9, KRTAP10-9, FLVCR2, DCP1B,
CD79B, DUSP14, MCF2, FRG1BP, INTS5, A1BG, FGD5, COL9A3, MAFF, KLF14, ARHGAP36, CAPN10, ABCA5, EEF1A1, DOK4, DOLK, FBXO16, COL4A3, CYB5D2, LAMTOR3, CDIPTOSP, DEF8, ABCA9, C20orf202, FBXO22,
GPSM2, MGAT1, H3-3A, C1QL3, HOXA7, ARL5B, KIF18A, EEF1A1P5, KAT14, CA5BP1, CEACAM1, CA2, MYADML2, NIBAN2, HOXB5, DGKK, CCDC88B, MUC7, ARSF, ATP1A3, EMILIN3, CARD17P, FUT4, LILRB3, CPEB2-DT,
MIX23, AGRN, FOXI1, LINC01114, MINAR1, KCNIP1, C1QTNF5, LRP8, GTF3A, ABCB8, CRNN, ABCD3, CCDC66, CYP4Z1, MADD, GOLGA6L22, WHRN, MRAP, IQCF1, FOXP2, BCAS2, HOXB2, DMWD, C22orf46P, LGR6,
LY86, CYP11A1, AKR1C3, ADGRB2, CCNB3, ASCC1, MTHFD1L, C1QTNF9B, BCL6B, KIRREL3, MT1X, CFHR2, ACVR2B, CPSF4, FBLN7, ABHD16B, EBLN1, C1orf50, MBOAT1, MYL11, CLSPN, ASGR1, ITGB1BP1, SLC33A2, LCN9,
CTU1, MLXIPL, ABHD12, CCT6A2P, AIG1, LOC388436, FYN, IGF2-AS, ELSPBP1, DNAI2, ALPG, CBY1, GPR151, ALG10B, LINC01120, CTNNA2, AGPAT5, COL8A2, CMAS, GABRA1, KCTD14, JAG2, ZNG1A, GSTA5, CYP27A1,
CLEC18C, LOC401317, CHCHD1, CPNE8, AMMECR1L, ENPP4, MAP1B, ACOX2, ATXN3, FZD5, FAM86B2, AGPS, CFAP65, EBP, CYP24A1, HOOK2, ANKRD35, HLA-DQA1, IPO13, CIRSR, LINC00485, GIPC3, CALCRL, LRRC43, LOC727919,
MCHR2, COX18, CAND1, DEFB121, ASRGL1, G2E3, H2BW1, IQCC, GPATCH1, DSG3, CPLANE1, ARID4B, FCRL1, AMH, DCXR, ENOSF1, C1QTNF3, FCER1G, CLEC10A, COX15, MRS2, CD2BP2, MAPK6, MATN3, FABP3,
KCNK2, IL37, CACUL1, EXTL3, DAGLB, FDXR, FAM219A, ASB18, LAMA1, CHRNB2, ECT2L, LGALS9, CCT3, DPH5, KRT16, GADD45B, DDX11L2, SACK1A, B4GALT4, B3GALT1, APOBEC4, COQ7, FLJ44635, CDH22, LGALS16,
MRE11, CLMB, BCL2A1, BNC1, C4B_2, LILRA5, GINS3, LOC285484, ME2P1, ATP5MC1, DEFB132, ADORA1, KCNJ16, HNRNPUL1, GOLIM4, EMX1, KIAA1191, FAAH, LOC286453, EPHA7, ATPSCKMT, MPPED2, GNPAT, QTGAL, DAD1,
LSM12, MEX3C, ANKRD36BP2, GRK3, BAMBI, DAPP1, C9orf43, IRF2, CD1C, GLP1R, MAML3, DMTN, CDC14A, FLOT2, MYCL, LDLRAD1, C10orf90, CDCA4, ATOH8, GTF3C3, ACTR6, H2BC9, CYP4F22, BNIP1, MLLT3,
AK8, AKAP17A, LINC01618, ABCC5, ESRP2, GAS2L1, H4C1, CCDC43, DEAF1, BAZ1B, C17orf67, ATG4C, ALDH8A1, CREB3L3, FAM174A, ERG, HNRNPA1, BMF, KLHDC9, EXO5, CEP128, AMN, LOC648987, EEF2K, CST11,
CCNJ, AGTRAP, BRINP1, HOXB1, KRTAP4-9, ATP2C2, KATNAL2, FRMD4A, ENPP3, FSTL3, LOC647145, MED23, ERCC5, GIMAP6, KIAA1755, MTARC2, LOC285847, CICP26, CTSF, GORAB, PRR23E, CLN6, DDX25, CEP95, HAND2-AS1,
FLYWCH2, MPV17L2, GNB5, KCNE5, FZD1, CCNT2, BTBD6, MRPL19, CCDC85B, FAM90A12, MYNN, MARCHF9, ADGRA1, CHAC1, MT1B, MAGI1, MBIP, GABRE, BCL2, CICP18, FSBP, LRRC73, AGO3, DUS4L, LOC653160,
FAM90A5, ARHGEF19, FKBP1A, LINC01587, CCDC33, EPN2, DENND2C, CELA1, KCNRG, BATF2, BBS9, AP1S2, CDY2B, CHD5, KCNE2, EXD2, BRMS1L, DHX15, KY, BST1, HPCA, DCT, LRRN4, DEFB112, CHI3L1,
FIRRM, FAH, MMP27, ARHGAP17, ASCL4, GATA1, DAZ4, LOC401220, MAP2K1, LOC646767, EXOC8, LOC642366, LDHB, COX7B, LOC653155, KATNBL1, DCSTAMP, EMILIN2, MTMR3, FXYD2, LINC00313, FMR1NB, ATP6V0E1, C5orf24, H2BC21,
LOC645177, IFT27, DIO3OS, DHX35, EEF2KMT, ADPGK, C5orf22, ENKUR, MXRA8, CLEC4A, APOB, HDLBP, COA6, DDX31, BIRC5, FZD3, LYZL1, CES2, GSS, MRPL55, GPR166P, CITED4, INVS, CLHC1, FBXL9P,
ADRA1B, GABRA2, FHIP2A, FADS3, CCNE2, CDC42P6, MYO3A, LOC642361, MFF, CDADC1, FBXL17, CCM2, CD55, LINC01521, CAMTA2, ICAM1, HTR4, ITPRIPL1, CSMD1, KIF20A, HOXD12, LOC391765, LILRA4, BMPR1A, BTF3P11,
ARL17B, BORCS5, MYO5B, CRYZL1, ECEL1P2, CYB5R4, ABCF3, DUS2, CNOT6L, ACBD7, DMC1, HLTF, MAP2K3, KRT19, CD163L1, FBXL3, LOC644436, CHL1, MAGED4, FLJ13224, IRAG2, HPS6, DDX60L, MAGED4B, HOXA3,
DTX2, MARK3, DNAJC1, FBP1, CKAP2, MCM2, CECR7, IL4I1, GAMT, BMAL1, BAIAP2, WASHC2A, AGPAT4, EIF4E, FAM13A-AS1, MPDZ, LOC202227, EMC6, ANO3, KDM2B, KLKB1, AKAP13, EFCAB9, MBNL1-AS1, BAG3,
DBR1, ITPK1, INTS8, ADCK5, ABL1, MICOS13, CLRN1, IL38, BSPRY, HNRNPUL2, HSPA1L, CASC3, LPCAT1, LOC338667, BRS3, KLHL8, MILR1, CNTRL, C19orf12, CSPP1, MYOM1, IDH3B, DSEL, GIP, CLDN24,
FAAP100, C1QTNF4, COL11A1, FADS2, ELL3, KLF5, ZSWIM9, CALML5, KRT79, ARHGAP8, MUTYH, SLC61A1, MARCKSL1, H3C13, FBXW5, CHCHD2P9, BUD31, KLK12, CD247, IGSF3, CLDN9, AIM2, MS4A14, FAM8A1, C1S,
BEST1, LY6G5B, EPSTI1, AGRP, LRP12, CSMD2, DTL, HS1BP3, DDX52, LOC646652, CHRNA1, ACSM2A, GPR155, BCL11B, ITPR2, IL1RAPL1, HJV, FAIM, CARD16, C11orf86, MYL10, C11orf16, SOFU1, GPR141, LRRC7,
DELEC1, C2CD3, GCNT2P1, CCDC144A, HOMER2, HYCC1, EP300, METTL21EP, KDM5A, MOGS, KBTBD13, GCSAM, CTDP1, CKAP2L, HOXA9, APOC1
